MST4 (serine/threonine kinase 26)
Homo sapiens, KEA3, The Kinase Library library

Content: substrates predicted from peptide-array kinase motifs

Predicted substrates (951):
PHF2 HRH1 ARHGAP35 SLC41A3 HELLS H2BC3 MAP7D3 CDCA2 ACO1 BTK TRPC6 HLA-A RND3 PHACTR4 COIL RBMXL1 KIT RDX CTNNB1 WAPL PYM1 CAMSAP2 RNF217 EIF4H UFD1
PIK3AP1 WDR37 MAPT H3-3A PARD6G ADD2 LAD1 USP54 H2AC19 NOP56 DNTTIP2 YWHAG SRSF9 ARFGEF2 YY1 SCARF1 UFL1 FYB1 CDK11A SSB CENPK ZC3H11A SLC39A7 MLLT10 DOP1B
NUSAP1 ULK1 EIF4A3 FAM13A ASH1L ZNRF2 CKAP2 PITPNB BCLAF1 CBX4 PLCB2 CRYBG1 ZNF609 H3C12 PTPN7 ARHGAP6 PRR36 USP6NL TNS3 BICD1 EPS8L2 ABI1 AHNAK SREBF1 KCNC4
PTGDR2 HPS5 SCAF11 SLC6A3 MYL11 HOOK1 SEMA6A H3C6 MCTP2 H3C4 H1-5 HMGXB4 LURAP1 HBS1L AKAP1 ILK VDR SPTAN1 SP100 STON2 ARHGAP11A PIK3R4 PI4KA C2CD2L NEXN
RBMX NFATC1 FHDC1 EZR GRK7 FAM117A RELB PLEK PREX1 RBM25 TACC2 DSP GIPC1 CBX8 USP20 SSTR5 TGFB1I1 NVL CHRM1 DCUN1D5 HNRNPU SELL PLIN5 TP63 GRM7
LTB4R FRMD4B KPNA3 AURKB FAM89B WDR13 AFAP1 PLEKHA5 CEP128 NFRKB DCUN1D1 MAST4 FXYD1 BLTP2 KIF27 PDGFRA FAM76B ZMYM4 GFPT1 MYOM2 PNISR POU5F1 PPP1R13L CHAMP1 ADD1
PTOV1 KIF1C VTN CEP41 RANBP2 NPM1 SUN1 VHL IRS4 ZDHHC18 H3C1 LSM1 MAP3K5 CLCN3 UBE2O MORC3 PCDH7 PTPN22 DLC1 CROCC CDK12 SCAF1 PAK6 H2AC20 DAZL
GATA1 LZTS2 NOLC1 MRE11 SEPTIN1 ARHGEF26 ARHGEF3 TRPC1 NIFK SCARF2 CDCA5 PLCH1 RAD18 KIF24 NUCKS1 LEMD2 USP47 ZC3H18 AKAP5 WNK4 PRP4K RPL3 RSF1 PTH1R TNNI3
MAP1S CDC25A KCNQ3 KTN1 OSBPL3 RET RSRC1 RFC3 FITM2 MAP2 PEX11B DLG5 MDC1 ABI2 CEP250 TWIST1 ENDOG KNOP1 PHLDB1 CAVIN3 ERMP1 COL17A1 DMTN HNRNPA1L2 CAND2
MAP3K11 SYNE4 ZNF592 PLEKHG1 GAS7 ARHGEF2 NF1 FEN1 GCN1 PRKCD GSDME LSG1 ABCB1 COBLL1 CAMSAP1 HEATR6 ABLIM1 KIAA0930 PA2G4 MIDEAS KCNQ2 MPRIP MYL9 ARHGAP9 MEPCE
SRC SMPD3 PTPN6 ATP10D MKNK2 EGFR CARMIL1 TACSTD2 SUPT6H RPS3A PKP2 HYCC1 USP43 PHACTR3 CA13 EHD4 EDNRA NSD2 SNRK NEK1 ETV5 GPR39 ADCY5 S1PR1 ASIC1
RRAD PRICKLE3 RESF1 KCNH2 FOXK1 KIF2C PROSER2 NUMB SCFD1 ATP8B1 JPT1 HEXIM1 PYGM RHEB DDX1 DMWD DENND4B CALD1 RPL32 CYTH2 MTF2 RGPD8 CPOX SERF2 ATP2B2
PFKP RGPD4 TCEAL1 IRS1 HNRNPA0 SH2B1 EI24 GNA15 KLF10 ANKRD2 PIMREG DOCK8 RALA ARHGEF11 RNF19A GNB5 BLVRA H2AC18 PKM DOCK6 HERC2 KCNAB2 BLOC1S5 HCN2 KIF14
SUGP2 FXN BMP2K FASN YWHAB CDC7 RAD54B TRPA1 ADAM22 PKP1 RBM34 KDM3B RIF1 GMIP WDFY3 TRIM3 HMGB1 AGAP1 SEPTIN9 DST BORCS7 OSBPL9 PPHLN1 VCP WDR81
TJP1 BEGAIN MAPKAP1 HIRIP3 ADD3 PAWR SELENON LIMA1 BEND3 TTN STK26 H3C8 DGKZ OXSR1 RAB11FIP5 PRRC2A ATXN7L3 NR2F6 MSH6 GRIN1 TLN1 DAPK3 SASH1 RGPD3 AKIP1
RIC3 EDC4 NEO1 RASA1 CYB5B H2AC21 FGF1 BOD1L1 CDKN2AIP WNK1 SYTL4 RASAL3 H3C2 KCNQ1 LMNB2 SEC14L1 SAC3D1 GARRE1 SLC43A2 RALGAPA2 TP53 BCCIP SLK GPRIN1 AKAP9
KIFAP3 SFPQ POM121 ATP2B1 REEP3 MTSS1 H3C7 ACSL1 ZNF407 PDE7B KIF23 RPP38 SRGAP2 MEF2D TTBK1 LTF HSPE1 CLCN7 FGD3 HNRNPA2B1 DENND3 BRD2 URI1 KDM1A PPP1R12A
TMEM200B METAP2 RASSF8 ZNF148 FRYL ARHGAP21 H3C15 GNMT RRP1B EIF4ENIF1 CUL4B ACAP1 AKAP13 RASAL2 H3C11 ZCCHC17 SGCB DDX3X EYA1 LARP4B SYTL2 HMCES TBC1D16 NUDT9 MRGBP
TMEM169 AVL9 SYNM CLK2 TEP1 ATF1 TRPV6 BMI1 SPIN1 GEM MTCL2 AEBP2 SRRM2 COMMD3-BMI1 ANKRD33B RPL4 PTPN12 IRAG2 NGFR H3C10 DRD2 RBM15B TRIM17 SEPTIN2 RGPD6
GNS DENND1C NAV3 ARVCF BRAF GPR15 ZC3H11B AATF CCDC8 SCAF4 CAST SENP1 EFS IRS2 ISOC2 KIAA1671 MED12 CLK3 TICAM2 FAM241B SBNO1 PHKA2 RPS6KA3 TRIM2 ITPR3
TRIP12 RHBDF1 NEDD4 SAMSN1 PLPP6 FOXO1 SACK1H NOXA1 HECW1 AMOTL1 ATXN7 NSD1 STRN4 KCTD10 H1-4 CAVIN1 ATOSB ACIN1 LLGL2 DUOX1 PABPN1 PAK4 SOX9 MBNL1 DOCK10
HRC FOSL2 NR4A1 GPRC5B ATP1B3 DGKG PAK5 STK38 HNRNPH3 TRPM8 DAPK1 TTF1 RGPD1 FOXK2 ZC3H13 GPATCH8 CEP170B DONSON TPD52L2 JPT2 EDC3 RNF111 SH3BP1 PEG3 ARRB1
RGPD2 VRK1 NOP2 FOXO3 EPS15 ENSA INCENP CCN1 UBAP2L KDELR1 ADGRL1 NES CHL1 REV3L AQP8 GTSE1 NFKB2 ORAI1 KCNJ8 TPR USP24 ZNF839 ZBTB44 VBP1 PLEKHG3
FHOD1 GATA2 ZZZ3 DSN1 ZSCAN10 TP53RK AGAP3 REPS1 LMNA DR1 CCM2L CEP170 KALRN TMEM131L RSBN1 CDCA7 PHIP NR4A2 BAHD1 PDXDC1 SYTL1 RNF169 FUS HDAC9 GPX1
MSX2 ADNP RPS6KA6 GANAB ZNF212 NADK L1CAM CEP131 TASOR DYNC1H1 TPX2 PLCH2 RAD17 PACS1 IL16 NHERF1 PLCG2 EIF3A RAPGEF2 BCL11B FOXN2 CHERP RPS6KB2 SCN7A EFNB3
ARAP2 SRSF4 NOS3 TNRC6B OTUD7B SIPA1L3 THOC5 PRRC2C MICAL2 PITPNM2 SRP68 ALYREF LIMK2 TNNT2 PLD1 NIN AKAP12 PRRC2B FSCN1 HUWE1 WDR11 ILF3 LBR NUMA1 UBR5
GTF3C1 MLPH FNBP1 MAP7 NAV2 NR4A3 ANO7 ESR1 MSN NUFIP2 PDE3A KRAS YWHAZ PYGB ITPKB CYTH1 CENPF SRSF2 EIF4G1 CPSF7 EHD2 TRIM22 CBFA2T2 KMT2A SHROOM3
H3C13 MAP2K5 MARCKS CHD1 ARHGEF16 CRYBG3 SYK UCKL1 RICTOR POLA1 PLXNB1 HABP4 LLGL1 NCAPD3 MAP4K2 TAOK2 HMGN5 TJP2 CASR JCAD TERT EXOC5 EHBP1L1 H3-3B TRMO
RPS6KA1 RTN4 RFX5 PPP2R5A PJA2 CBS IBTK RBM17 TMX1 KIF7 PLEC ATRX H2AX PFKFB2 GARS1 SHC1 CLINT1 MICAL3 CDKN1C SPAG9 PRPF38B ATP2B4 DES PAK2 SH3RF2
PDE8A ATXN2L CIC CD74 RC3H2 FAM219A ADRA2A TAMALIN DDX54 CASKIN2 MAP3K2 BICC1 RING1 CDR2L SAXO6 H3C14 MAP3K4 H3C3 AQP9 SRSF5 HNRNPA3 EIF2AK2 FOXP3 RPS6 PAPOLA
HDLBP FTSJ3 KHDRBS1 TESK2 PKP4 H1-2 FGG SLC12A5 REM2 STYX SYT6 JADE3 KLC2 PACS2 CDC42BPA RASSF1 CEP43 CNOT12 GRIK1 EIF4G3 SLC6A4 ADGRG7 NLRP2 SLC6A15 CAMKK2
ERC1 TNS1 SYNE2 ZHX3 E2F3 DTL CA9 CAMKK1 RALGAPB SLC9A1 RBM12B MARCKSL1 DMXL1 MYBPC3 HNRNPA1 PKD2 RAB25 TJP3 DUSP10 ADGRG2 TSN MYO1F FMNL2 KIF13B SVIL
FBXO42 DUT EPG5 TRIM29 RAB40C XRN2 ARPC5 KCNK9 SRBD1 SPECC1L DEF6 ZNF830 LIN28B CEP95 MORF4L2 LHX3 BORA ADRB2 CARD9 ARHGEF19 CPSF6 CYSLTR1 DLGAP1 TESK1 ETV1
NCF1 KIF3A TPPP HOXA9 CREB1 RAMAC MAP4K3 CCT6A P2RY2 OSBPL11 NEB ARID3A RPRD1B NUP98 VEPH1 ATL1 ADAM10 RANGAP1 TMUB1 CLMN KCNJ16 SLC4A4 EFR3B WDR24 RACK1
PNKP AMOT MAP3K21 PPM1H NCK1 TCF3 CASP3 BCL9L DDX5 RALGPS2 LYST F11R EPB41L2 CDCA8 POM121C ZFP91 RTEL1 ANKS1A DUSP11 MKI67 PITPNM3 PLEKHA6 KLC4 SPATS2L CREBZF
PXN RSL1D1 PPARGC1A PPP1R13B UNK RBM8A RHOB CLIP2 WDR3 MIER1 IFI16 FAM117B TCOF1 STK39 SLC4A2 GSTO1 TSLIG3A CDK11B JUP MECP2 FCHSD2 NOL10 MCMBP PITPNA RGPD5
PRRT3 KIN LRFN4 GOPC SYNRG MARCHF6 ESR2 CD2AP RALB PEBP1 IL2RA TAOK1 PARP10 CLIP1 SLC45A4 ATG16L2 WIPF2 SUPT16H NUMBL AKAP8 CLCN2 NAV1 MTMR14 H2AC6 NHSL1
DYNC1LI1 LATS2 BIRC6 SLA2 ELFN1 FBXW7 SAE1 PGAM1 MYO1E PTPN1 ERBB2 MBNL2 EIF5B PRM2 MEX3D BNC1 ZFYVE26 DNAJC5 HMGN1 RACGAP1 IWS1 HPSE PGAM2 NF2 GIT2
KIF13A
